# hemidesmosome

Organism: Bos taurus
Source: Gene Ontology annotations
Aspect: cellular component
Evidence codes: IBA biological aspect of ancestor; IDA direct assay; IEA electronic annotation; ISS sequence or structural similarity

A cell-substrate junction (attachment structure) found in epithelial cells that links intermediate filaments to extracellular matrices via transmembrane complexes. In vertebrates, hemidesmosomes mediate contact between the basal side of epithelial cells and the basal lamina. In C. elegans, hemidesmosomes connect epithelial cells to distinct extracellular matrices on both the apical and basal cell surfaces.

Genes annotated directly (1):
- COL17A1 (collagen type XVII alpha 1 chain): located in, IEA; ISS | is active in, IBA

Genes annotated directly: located in, IEA (5):
PLEC, ERBIN, EPPK1, DST, ITGB4

Shown not to apply (1):
- JUP (junction plakoglobin): located in, IDA PMID:3530498

Identifier: GO:0030056
Parent terms: is a cell-substrate junction
